Recurrent opportunistic infections
Homo sapiens, DisGeNET, all sources

UMLS: C1832324
Class: Finding

Score 0.1 to 0.3 (10):
ADA, IL2RG, IL7R, JAK3, PNP, PTPRC, RAG1, RAG2, ZAP70, DCLRE1C
